HPO Gene-Disease Associations
Organism: Homo sapiens
Source: Harmonizome
Phenotype-causing gene mutations of human phenotypes from disease knowledgebases

sperm head anomaly: DPY19L2
  A structural abnormality of the sperm head. (Human Phenotype Ontology, HP_0012865)
paroxysmal supraventricular tachycardia: PRKAG2, SCN5A
  An episodic form of supraventricular tachycardia with abrupt onset and termination. (Human Phenotype Ontology, HP_0004763)
agranulocytosis: AK2, ELANE
irregular femoral epiphysis: ADAMTSL2, CDC6, COL11A1, COL2A1
partial albinism: KIT, MITF, PAX3, SNAI2, TYRP1
  Absence of melanin pigment in various areas, which is found at birth and is permanent. The lesions are known as leucoderma and are often found on the face, trunk, or limbs. (Human Phenotype Ontology, HP_0007443)
periodic hypokalemic paresis: CA2, KCNJ2, SLC4A1
  Episodes of muscle weakness associated with reduced levels of potassium in the blood. (Human Phenotype Ontology, HP_0008153)
bridged sella turcica: PTCH1, PTCH2, SUFU
mesoaxial polydactyly: FGFR2, GLI3, HOXD13, MKKS, TWIST1
  The presence of a supernumerary finger or toe (not a thumb or hallux) involving the third or fourth metacarpal/tarsal with associated osseous syndactyly. (Human Phenotype Ontology, HP_0100260)
diaminoaciduria: ARG1
abnormally shaped carpal bones: COMP, EIF2AK3, GDF5, GNPTAB
premature thelarche: CREBBP, KMT2D, MKRN3
  Premature development of the breasts. (Human Phenotype Ontology, HP_0010314)
brain abscess: ACVRL1, ENG
  A collection of pus, immune cells, and other material in the brain. (Human Phenotype Ontology, HP_0030049)
cystic medial necrosis: MYH11
  A disorder of large arteries, in particular the aorta, characterized by an accumulation of basophilic ground substance in the media with cyst-like lesions associated with degenerative changes of collagen, elastin and the vascular smooth muscle cells. (Human Phenotype Ontology, HP_0012180)
oral ulcer: CAT, DCLRE1C, SLC37A4, SLC46A1
  A stomatitis characterized by the repeated formation of benign and non-contagious mouth ulcers. (Human Disease Ontology, DOID_9663)
muscle fiber necrosis: COL6A1, COL6A2, COL6A3, POLG, SGCG
  Abnormal cell death involving muscle fibers usually associated with break in, or absence of, muscle surface fiber membrane and resulting in irreversible damage to muscle fibers. (Human Phenotype Ontology, HP_0003713)
right aortic arch: ACVR2B, CRELD1, STRA6, TBX1
  Aorta descends on right instead of on the left. (Human Phenotype Ontology, HP_0012020)
premature chromatid separation: BUB1B, ESCO2, TSC1
  The presence of premature sister chromatid segregation. (Human Phenotype Ontology, HP_0200024)
reduced sperm motility: CFAP298, CATSPER1, ZMYND10
  An abnormal reduction in the mobility of ejaculated sperm. (Human Phenotype Ontology, HP_0012207)
premature separation of centromeric heterochromatin: ESCO2
elevated sweat chloride: CFTR, FUCA1, SCNN1A, SCNN1B
  An increased concentration of chloride in the sweat. (Human Phenotype Ontology, HP_0012236)
genital ulcers: DCLRE1C
pituitary dwarfism: GH1, LHX4, SOX3
  A type of reduced stature with normal proportions related to dysfunction of the pituitary gland related to either an isolated defect in the secretion of growth hormone or to panhypopituitarism, i.e., a deficit of all the anterior pituitary hormones. (Human Phenotype Ontology, HP_0000839)
abnormally low-pitched voice: EZH2, TRPS1
  An abnormally low-pitched voice. (Human Phenotype Ontology, HP_0010300)
acral ulceration and osteomyelitis leading to autoamputation of digits: CCT5, MPV17, NGF, NTRK1
  Ulceration and osteomyelitis of the distal parts of the limbs associated with necrosis and spontaneous detachment of digits or parts of digits. (Human Phenotype Ontology, HP_0001226)
corneal stromal edema: COL8A2
  Abnormal accumulation of fluid and swelling of the stroma of cornea. (Human Phenotype Ontology, HP_0012040)
posterior rib cupping: COL11A1, DDR2, INPPL1, MATN3
  Wide, concave posterior rib end. (Human Phenotype Ontology, HP_0000922)
gonadal dysgenesis, male: DHH
abnormal urine citrate concentration: CLDN16
  A deviation from normal of the concentration of citrate(3-) in the urine. (Human Phenotype Ontology, HP_0012404)
generalized edema: PHGDH, PRF1, UBR1
  Generalized abnormal accumulation of fluid beneath the skin, or in one or more cavities of the body. (Human Phenotype Ontology, HP_0007430)
upper limb spasticity: ERLIN2, GBA2, GJC2, WASHC5, RARS2, SPART
